LEVOTHYROXINE
Homo sapiens, Harmonizome dataset DGIdb Drug Targets 2026

Link: https://dgidb.org/results?searchType=drug&searchTerms=LEVOTHYROXINE
Set type: drug
Association: protein-drug associations by data aggregation and curation
Measurement: association by data aggregation

Genes (12):
TBL1X, NKX2-5, IRS4, NOX3, THRA, TSHB, THRB, SLCO1B1, AHR, PAX8, PPARG, NFE2L2
